Gene set: MP:0010701 fusion of atlas and odontoid process
Species: Mus musculus
Database: Enrichr library MGI Mammalian Phenotype 2017
Set type: genes associated with a phenotype

Genes (9):
- Hoxd3 (homeobox D3)
- Hyal2 (hyaluronoglucosaminidase 2)
- Pax1 (paired box 1)
- Phc2 (polyhomeotic 2)
- Rai1 (retinoic acid induced 1)
- Rara (retinoic acid receptor, alpha)
- Rarb (retinoic acid receptor, beta)
- Rarg (retinoic acid receptor, gamma)
- Shh (sonic hedgehog signaling molecule)
